Gene set: MP_ABNORMAL_PLASMA_CELL_DIFFERENTIATION
Species: Mus musculus
Database: MSigDB 2026.2.Mm, Mammalian Phenotype Ontology
Description: atypical production of or inability to produce terminally differentiated, post-mitotic, short-lived cells of the B cell lineage devoted to producing large amounts of immunoglobulin
Exact source: MP:0008099

Members (11):
Ighm, Ighg2c, Ighg1, Lpxn, Blnk, Cd36, Nfkb2, Rarres1, Siglecg, Card11, Prkcd
